delta1-piperideine-2-carboxylate reductase activity
Drosophila melanogaster, Gene Ontology annotations

Catalysis of the reaction: NADP+ + L-pipecolate = NADPH + delta1-piperideine-2-carboxylate.

Identifier: GO:0047125
Synonyms: D1-piperideine-2-carboxylate reductase activity; delta 1-piperideine-2-carboxylate reductase activity
Parent terms: is a oxidoreductase activity, acting on the CH-NH group of donors, NAD or NADP as acceptor
Aspect: molecular function
Evidence codes: ISS sequence or structural similarity

Genes annotated directly (1):
- CG4872 (uncharacterized protein): enables, ISS
